# RANITIDINE HYDROCHLORIDE

Organism: Homo sapiens
Source: DGIdb

Targets (15):
- ABCB1 (ATP binding cassette subfamily B member 1): NCI
- CALCA (calcitonin related polypeptide alpha): NCI
- CYP1A2 (cytochrome P450 family 1 subfamily A member 2): DTC
- CYP2C19 (cytochrome P450 family 2 subfamily C member 19): DTC
- CYP2C9 (cytochrome P450 family 2 subfamily C member 9): DTC
- CYP2D6 (cytochrome P450 family 2 subfamily D member 6 (gene/pseudogene)): DTC
- CYP3A4 (cytochrome P450 family 3 subfamily A member 4): DTC
- EHMT2 (euchromatic histone lysine methyltransferase 2): DTC
- F8 (coagulation factor VIII): NCI
- GRP (gastrin releasing peptide): NCI
- HRH2 (histamine receptor H2): inhibitor; ChEMBL, GuideToPharmacology, TEND, TTD, TdgClinicalTrial
- HSPA4 (heat shock protein family A (Hsp70) member 4): NCI
- PLA2G1B (phospholipase A2 group IB): NCI
- PTH (parathyroid hormone): NCI
- SLC22A1 (solute carrier family 22 member 1): PharmGKB
